Organism: Xenopus tropicalis
Source: Gene Ontology annotations
Aspect: cellular component
Evidence codes: IEA electronic annotation

Genes annotated directly (1):
- LOC116408727 (uncharacterized LOC116408727): located in, IEA

GO term: host cell
A cell within a host organism. Includes the host plasma membrane and any external encapsulating structures such as the host cell wall and cell envelope.
Identifier: GO:0043657
Parent terms: is a host cellular component
